Organism: Mus musculus
Source: miEAA, NPInter mature

microRNAs (21):
mmu-miR-1981-5p, mmu-miR-106b-3p, mmu-miR-23a-3p, mmu-miR-20b-3p, mmu-miR-429-3p, mmu-miR-200c-3p, mmu-miR-140-3p, mmu-miR-291b-3p, mmu-miR-200b-3p, mmu-miR-17-3p, mmu-miR-1906, mmu-miR-20a-3p, mmu-miR-423-3p, mmu-miR-3085-3p, mmu-miR-6383, mmu-miR-93-3p, mmu-miR-3064-5p, mmu-miR-106a-5p, mmu-miR-23b-3p, mmu-miR-760-3p, mmu-miR-486a-5p

microRNA set: Pkd1
